Set: does
Species: Homo sapiens
Database: Harmonizome dataset GeneRIF Biological Term Annotations
Set type: biological term
Association: gene-biological term associations from literature-supported statements describing functions of genes
Measurement: association by literature curation

Genes (1733):
ABCA1, ABCA3, ABCB1, ABCC1, ABCC3, ABCC6, ABCC8, ABCD1, ABCE1, ABCG1, ABCG2, ABL1, ABRAXAS1, ACADL, ACAT1, ACE, ACHE, ACO1, ACP1, ACSL3, ACSL5, ACTA2, ACTB, ACTN3, ACTN4,
ADA, ADAM10, ADAM12, ADAM17, ADAM9, ADAMTS13, ADARB1, ADD1, ADH1A, ADH1B, ADI1, ADIPOQ, ADIPOR1, ADIPOR2, ADM, ADORA1, ADORA2A, ADRA1A, ADRA1B, ADRA1D, ADRA2A, ADRA2B, ADRA2C, ADRB1, ADRB2,
ADRB3, AFDN, AFP, AGER, AGRN, AGT, AGTR1, AGTR2, AHR, AICDA, AIRE, AKR1C2, AKT1, AKT1S1, ALB, ALDH2, ALDH7A1, ALK, ALOX12, ALOX15, ALOX15B, ALX4, AMACR, AMBN, AMH,
AMPD1, ANAPC4, ANAPC5, ANGPT1, ANGPT2, ANGPTL4, ANKK1, ANPEP, ANTXR1, ANXA1, ANXA2, ANXA5, ANXA9, AOC1, APAF1, APBA3, APC, APC2, APCS, APEX1, APH1A, APLP1, APLP2, APOA1, APOA2,
APOA5, APOB, APOBEC3G, APOC1, APOE, APOH, APOL2, APOM, APP, AQP1, AQP2, AQP5, AR, ARAP3, ARF1, ARG2, ARHGAP24, ARHGAP4, ARHGEF9, ARID1A, ARID3B, ARL1, ARL11, ARMS2, ARRB2,
ASGR2, ASH2L, ASMT, ATAD3B, ATF6, ATG16L1, ATG5, ATM, ATMIN, ATN1, ATP1A1, ATP1A2, ATP2A2, ATP2C1, ATP7A, ATP7B, ATP8B1, ATR, ATRNL1, ATXN2, AURKA, AURKB, AURKC, AVP, AVPR2,
AXIN2, AXL, AZF1, BACE1, BACE2, BAG1, BAG3, BAG6, BAIAP2, BAK1, BANK1, BAX, BBC3, BCAM, BCHE, BCL11B, BCL2, BCL2A1, BCL2L1, BCL2L11, BCL3, BCL6, BCO1, BCR, BDKRB1,
BDKRB2, BDNF, BECN1, BGN, BHLHE40, BICC1, BIK, BIRC5, BLK, BLM, BLOC1S2, BMI1, BMP15, BMP2, BMP7, BMPR2, BNIP3, BPI, BRAF, BRCA1, BRCA2, BRCA3, BRINP3, BRMS1, BST2,
BTK, BTNL2, C1D, C1GALT1, C1QC, C2, C3, C4B, C4BPA, C6orf15, C9orf72, CA2, CA9, CABP1, CACNA1A, CACNA1B, CACNA1C, CACNA2D1, CACYBP, CALCA, CALHM1, CALR, CALU, CAMLG, CAMP,
CAND1, CAPN1, CAPN10, CARD8, CASP1, CASP12, CASP2, CASP3, CASP7, CASP8, CASP9, CASR, CAT, CAV1, CAV2, CBFB, CBLN2, CBS, CBX1, CBX2, CC2D1A, CCK, CCKAR, CCL2, CCL22,
CCL3L1, CCL4, CCL5, CCN2, CCNB1, CCND1, CCND3, CCNE1, CCNE2, CCNG1, CCR2, CCR3, CCR4, CCR5, CCS, CD14, CD177, CD1A, CD1D, CD1E, CD2, CD209, CD226, CD244, CD27,
CD28, CD34, CD36, CD38, CD4, CD40, CD40LG, CD44, CD46, CD47, CD5, CD55, CD63, CD69, CD79A, CD81, CD86, CD9, CD93, CDC20, CDC25C, CDC42, CDC73, CDH1, CDH2,
CDK1, CDK14, CDK2, CDK5, CDK5RAP2, CDKN1A, CDKN1B, CDKN1C, CDKN2A, CDKN2B, CDX2, CEACAM1, CEACAM5, CEBPA, CEBPD, CENPA, CENPF, CENPT, CENPW, CETP, CFB, CFH, CFI, CFLAR, CFP,
CFTR, CGA, CGB3, CHEK1, CHEK2, CHGA, CHI3L1, CHIA, CHIT1, CHKB, CHRM2, CHUK, CKAP4, CKAP5, CLCA1, CLCN1, CLCN7, CLDN1, CLDN16, CLEC16A, CLIC1, CLINT1, CLIP2, CLN3, CLOCK,
CLU, CNBP, CNDP1, CNOT8, CNTF, CNTFR, CNTN2, CNTNAP2, COL18A1, COL1A1, COL4A1, COL4A2, COL6A4P1, COL6A4P2, COL8A2, COMMD1, COMT, CP, CPB2, CPSF3, CPT1B, CR1, CREB1, CRHBP, CRHR2,
CRKL, CRP, CRTC1, CRYAB, CRYGD, CSF1, CSF2, CSF3, CSN2, CST3, CSTA, CTCF, CTLA4, CTNNB1, CTSC, CTSD, CTSL, CUL5, CX3CL1, CX3CR1, CXADR, CXCL1, CXCL10, CXCL12, CXCL8,
CXCR1, CXCR3, CXCR4, CYP11A1, CYP11B1, CYP11B2, CYP17A1, CYP19A1, CYP1A1, CYP1A2, CYP1B1, CYP24A1, CYP27B1, CYP2A13, CYP2C19, CYP2C8, CYP2C9, CYP2D6, CYP2E1, CYP3A4, CYP3A5, CYP3A7, CYP7B1, DAO, DAOA,
DAPK1, DAZ1, DAZL, DBH, DCK, DCTN2, DDB1, DDB2, DDC, DDIT3, DDR1, DDX39A, DDX39B, DEAF1, DEFB103B, DGAT1, DGKE, DHODH, DHX36, DIABLO, DICER1, DIO2, DISC1, DKC1, DKK1,
DLC1, DLG5, DMD, DMPK, DNAJC13, DNAJC5, DNAJC6, DNM1L, DNMT1, DNMT3B, DPP4, DPYSL2, DPYSL5, DRAM2, DRD1, DRD2, DRD3, DRD4, DTNBP1, DYNLL1, DYRK1A, DYRK1B, DYSF, E2F1, E2F5,
E2F6, EDEM1, EDN1, EDN2, EDNRA, EEF1A2, EFEMP1, EGF, EGFR, EGLN1, EGR1, EHD1, EHD3, EIF2AK2, EIF3A, EIF4ENIF1, EIF4G1, EIF4G2, ELANE, ELAVL1, ELK4, ELN, EMSY, ENG, ENPP1,
EP300, EPB41, EPB41L3, EPHA10, EPHB2, EPHB3, EPHB4, EPHX1, EPM2A, EPO, EPOR, EPS15, ERBB2, ERBB3, ERBB4, ERCC1, ERCC2, ERCC4, ERG, ERGIC2, ERN1, ERP29, ERVW-1, ESR1, ESR2,
ETS2, ETV6, EWSR1, EXO1, EXT1, EXT2, EZH2, EZR, F10, F11, F13A1, F2, F2R, F2RL1, F3, F5, F7, F8, F9, FAAH, FABP1, FABP2, FADD, FADS2, FADS3,
FAM20C, FANCA, FANCC, FANCD2, FANCE, FANCF, FANCL, FAS, FASLG, FAT1, FBN1, FBP2, FBXO7, FCGR2A, FCGR2B, FCGR3A, FCGRT, FCRL3, FGA, FGB, FGF1, FGF2, FGF21, FGF23, FGFR1,
FGFR3, FGFR4, FGG, FHIT, FHL3, FJX1, FKBP4, FLCN, FLG, FLNC, FLOT1, FLT1, FLT3, FLT4, FMR1, FN1, FOXL2, FOXO3, FOXP3, FPGT, FPR2, FRS2, FSHR, FTMT, FTO,
FUBP1, FXYD6, FZD2, FZD3, G6PC1, G6PD, GAB2, GABARAP, GABBR1, GABRA2, GABRA3, GABRA6, GABRG2, GABRR1, GAD1, GAD2, GADD45A, GALC, GALK1, GALNT10, GAPDH, GAPDHS, GAS6, GAST, GATA1,
GATA2, GBA1, GCC2, GCG, GCH1, GCHFR, GDF15, GDF5, GDF9, GDNF, GEN1, GFRA1, GGPS1, GGT1, GGT2P, GH1, GHR, GHRL, GHSR, GINS1, GIP, GIPR, GJA1, GJA5, GJB1,
GJB2, GJB6, GJC1, GLA, GLCCI1, GLI1, GLP1R, GLP2R, GLUD1, GLUD2, GMNN, GNA11, GNB3, GNL3, GNRH1, GNRH2, GNRHR, GOLM1, GOLPH3, GP9, GPC3, GPD1L, GPHN, GPIHBP1, GPR17,
GPT, GRIA2, GRIK1, GRIK2, GRIN2A, GRIN2B, GRK5, GRM3, GRN, GSDME, GSK3B, GSN, GSTA1, GSTK1, GSTM1, GSTP1, GSTT1, GTF2I, GTF2IRD1, GYPA, GZMA, GZMB, H19, H2AX, H2AZ1,
H3-4, H3C14, H6PD, HABP2, HAMP, HAS1, HAS2, HAS3, HBA2, HCRT, HCRTR2, HDAC1, HDGF, HEPH, HERC1, HEXA, HEXB, HEXIM1, HEY2, HFE, HGF, HIF1A, HIF1AN, HINT1, HJV,
HLA-A, HLA-B, HLA-C, HLA-DRB1, HLA-DRB5, HLA-G, HMGA2, HMGB2, HMGCL, HMMR, HMOX1, HMOX2, HNF1A, HNF1B, HNRNPA2B1, HNRNPL, HOXA10, HOXB4, HP, HPCA, HPN, HRAS, HRES2, HRG, HRH1,
HSD11B1, HSD11B2, HSD17B1, HSD17B10, HSD17B2, HSF1, HSP90AA1, HSP90B1, HSPA1A, HSPA1B, HSPA4, HSPA5, HSPB1, HSPB6, HSPD1, HTR1A, HTR2A, HTR3A, HTRA1, HTRA2, HTT, HYCC1, HYOU1, ICAM1, ICAM3,
ICAM5, ICOS, ID2, IDO1, IFIH1, IFNA1, IFNAR2, IFNB1, IFNG, IFNGR1, IFNGR2, IFNL3, IFT57, IGF1, IGF1R, IGF2, IGFBP1, IGFBP3, IGFBP5, IGHG1, IGHMBP2, IGHV4-39, IKBKB, IKBKG, IKZF1,
IL10, IL10RA, IL11, IL12A, IL12B, IL12RB1, IL12RB2, IL13, IL13RA1, IL13RA2, IL15, IL17A, IL18, IL19, IL1A, IL1B, IL1R1, IL1RN, IL2, IL21, IL22, IL23A, IL23R, IL25, IL2RA,
IL2RG, IL33, IL33R, IL36R, IL36RN, IL38, IL4, IL6, IL6R, IL7, IL7R, ILK, IMPDH1, INHBA, INHBB, INHBC, INHBE, INPP5D, INS, INSIG1, INSIG2, INSR, IREB2, IRF3, IRS1,
IRS2, IRS4, ISG15, ITCH, ITGA1, ITGA2, ITGA2B, ITGA4, ITGAL, ITGAV, ITGAX, ITGB1, ITGB2, ITGB3, ITGB7, ITPR1, JAK1, JAK2, JAK3, JUN, JUP, KAT2A, KCNA5, KCNE1, KCNH2,
KCNIP3, KCNJ12, KCNJ2, KCNK2, KCNK5, KCNMA1, KCNQ1, KCNQ1OT1, KDR, KEAP1, KERA, KHDRBS1, KIF11, KIF1B, KIF21A, KIFAP3, KIR2DL3, KIR2DL4, KIR3DL1, KIR3DL2, KISS1R, KIT, KL, KLF5, KLK1,
KLK3, KLK7, KLLN, KLRC2, KLRK1, KNG1, KRAS, KRT19, KRT5, KYAT3, L1CAM, L3MBTL1, LATS1, LCE3B, LCE3C, LCN2, LCT, LDLR, LECT2, LEP, LEPQTL1, LEPR, LGALS1, LGALS3, LGALS3BP,
LGR5, LHB, LHCGR, LIF, LIG1, LILRA5, LILRB1, LIM2, LIN28A, LIN7C, LINGO1, LINGO2, LIPE, LIPG, LMNA, LMNB1, LMO2, LMX1A, LOX, LOXL1, LOXL2, LOXL3, LOXL4, LPA, LPL,
LRIG1, LRP5, LRP8, LRPPRC, LRRK2, LTA, LUM, LYN, LYVE1, MACC1, MACROD2, MAD2L1, MAD2L1BP, MAGEA1, MALT1, MAML2, MAOA, MAOB, MAP1LC3A, MAP2K1, MAP3K3, MAP3K7, MAPK1, MAPK13, MAPK14,
MAPK3, MAPK7, MAPK8, MAPK9, MAPKAPK2, MAPT, MARVELD2, MASP2, MATN3, MAX, MB, MBL2, MC1R, MC2R, MC4R, MCC, MCL1, MCM2, MCM3, MCM4, MCM5, MCM6, MCM7, MCOLN1, MDFIC,
MDM2, MDM4, MECP2, MEN1, MEST, MET, MGMT, MGP, MICA, MIF, MINK1, MIR122, MIR143, MIR148A, MIR191, MIR21, MIR210, MIR27A, MIR30A, MIR30C1, MIR34A, MIR499A, MITF, MKI67, MLH1,
MME, MMP1, MMP14, MMP15, MMP17, MMP2, MMP21, MMP27, MMP3, MMP7, MMP8, MMP9, MPG, MPO, MRC1, MS4A1, MSH2, MSH6, MSI1, MSLN, MSMB, MSTN, MT-ATP6, MT3, MTA3,
MTDH, MTERF1, MTHFR, MTMR12, MTOR, MTR, MUC1, MUC16, MUC4, MUC5AC, MUC5B, MUC7, MUSK, MYB, MYC, MYH2, MYH4, MYH9, MYL12B, MYLK2, MYO1G, MYOC, NAIP, NAMPT, NANOG,
NAT1, NAT2, NBN, NCAM1, NCOA1, NCOA3, NCOA4, NCOA6, NCOR2, NCR2, NCSTN, NDC80, NDP, NDUFS5, NEDD4L, NEDD8, NEFL, NEFM, NEIL1, NEK1, NEK2, NEO1, NES, NEUROD1, NF1,
NFAT5, NFE2L2, NFIC, NFKB1, NGFR, NHERF1, NIBAN1, NKX2-1, NKX3-1, NLK, NLRP3, NME1, NOD1, NOD2, NOP53, NOS1AP, NOS2, NOS3, NOTCH1, NOTCH2, NOTCH3, NOX4, NPC1, NPFFR2, NPHS1,
NPHS2, NPM1, NPPA, NPPB, NPPC, NPR1, NPR2, NPR3, NPSR1, NPY, NQO1, NR0B1, NR0B2, NR1D1, NR1H2, NR1H4, NR1I2, NR3C1, NR3C2, NR4A1, NRAS, NRG1, NRG3, NRGN, NRIP1,
NTF3, NTN1, NTRK1, NTRK2, NTRK3, NUF2, NUMA1, NUP107, NUP153, NUP160, NUP214, NUPR1, OCLN, OCRL, OGG1, OGN, OPTN, ORAI1, ORAI2, ORM1, OTOF, OXTR, P2RX1, P2RX7, P2RY11,
PADI2, PAG1, PAH, PAK2, PALB2, PALLD, PAM, PANX1, PAPPA, PARD3B, PARK7, PARM1, PARP1, PAWR, PAX4, PAX9, PBX1, PCA3, PCDH11X, PCK2, PCNA, PCSK9, PCYT2, PDCD1, PDCD6IP,
PDE10A, PDE11A, PDE3A, PDE4B, PDE7B, PDGFA, PDGFB, PDGFRA, PDIA3, PDPK1, PDPN, PDS5A, PDX1, PDYN, PDZD2, PECAM1, PGF, PGK1, PGR, PHB1P3, PHLDA1, PHOX2A, PHPT1, PI4KA, PI4KB,
PIAS4, PICALM, PIK3CA, PIN1, PINK1, PIP4K2A, PITX2, PIWIL2, PKD1, PKD2, PLA2G2A, PLA2G4A, PLA2G7, PLAG1, PLAT, PLAU, PLAUR, PLCB1, PLCD4, PLCG1, PLD2, PLEKHB1, PLG, PLIN2, PLK1,
PLK2, PLK4, PLN, PLTP, PML, PMP22, PNKP, PNLIPRP2, PNPLA2, PNPLA3, PNPLA6, POLG, POLK, POLL, POLR1G, POMC, POMGNT1, PON1, PORCN, POU2AF1, POU2F1, POU2F2, POU5F1, PPARA, PPARD,
PPARG, PPARGC1A, PPIA, PPIB, PPIL2, PPL, PPP1R15A, PPP3CC, PRDX2, PRKAA2, PRKACA, PRKAG3, PRKAR1A, PRKAR2A, PRKCA, PRKCD, PRKCQ, PRKDC, PRKG1, PRKG2, PRKN, PRL, PRNP, PROCR, PROK2,
PROKR2, PROZ, PRSS1, PRSS2, PRSS8, PSEN1, PSEN2, PSMB9, PSMC3, PSORS4, PSPHP1, PTCH1, PTEN, PTGDR, PTGDR2, PTGER1, PTGES, PTGES3, PTGIR, PTGS1, PTGS2, PTH, PTK2, PTK2B, PTMA,
PTPN1, PTPN11, PTPN22, PTPN6, PTPRC, PTTG1, PTX3, PUM2, PYCARD, PYY, QDPR, RAB6A, RAB8A, RAC1, RAC2, RAD50, RAD51C, RAD52, RAD9B, RAE1, RAF1, RAP1A, RAP1B, RAP1GAP, RAPGEF3,
RAPH1, RARA, RARB, RARRES2, RASA1, RASD1, RASSF1, RB1, RBM15, RBP4, RCAN3, RCN1, RCOR1, REL, RELA, RELB, RELN, RET, RETN, RFC1, RGS2, RGS6, RHCG, RHOQ, RHOV,
RICTOR, RIPK2, RLIM, RN7SK, RNASEL, RNASET2, RND1, RNF168, RNF8, RNR2, ROCK1, RPS6KB1, RTN3, RTN4, RTN4R, RUNX1, RUNX1T1, RUNX2, RYK, RYR1, S100A12, S100A13, S1PR4, SACK1H, SAT1,
SBDS, SCARB1, SCG5, SCGB1A1, SCGB3A2, SCIN, SCN1A, SCN1B, SCN2A, SCN3B, SCN5A, SCN9A, SCNN1A, SCNN1B, SCRIB, SEC14L2, SELE, SELENOS, SELL, SELP, SERBP1, SERPINA3, SERPINB2, SERPINB5, SERPINE1,
SERPING1, SERTAD1, SET, SFTPA2, SFTPB, SFTPD, SGK1, SHBG, SHOX, SIAE, SIAH2, SIGMAR1, SIN3A, SIRPA, SIRT1, SKP2, SLA, SLBP, SLC12A2, SLC13A2, SLC15A2, SLC19A1, SLC1A1, SLC1A2, SLC22A1,
SLC22A2, SLC22A4, SLC22A6, SLC27A4, SLC28A1, SLC28A3, SLC2A1, SLC2A10, SLC2A4, SLC30A8, SLC31A1, SLC40A1, SLC44A4, SLC45A3, SLC46A1, SLC4A1, SLC4A11, SLC4A2, SLC4A4, SLC5A1, SLC5A5, SLC6A2, SLC6A3, SLC6A4, SLC7A5,
SLC7A8, SLC9A3, SLCO1B1, SLCO4C1, SLITRK1, SMAD3, SMAD5, SMAD7, SMARCB1, SMC3, SMDT1, SMN2, SMOC2, SMS, SNAI2, SNAP25, SNCA, SNCAIP, SNCB, SNF8, SOAT1, SOCS3, SOD1, SOD2, SOD3,
SORBS1, SORCS3, SORL1, SOS1, SOX2, SOX3, SP1, SPAG16, SPARC, SPARCL1, SPAST, SPG7, SPHK1, SPI1, SPP1, SPPL3, SPRED1, SPRY2, SPRY4, SPTA1, SRC, SRD5A1, SRSF3, SST, SSTR2,
SSTR3, ST8SIA2, STARD3NL, STAT1, STAT3, STAT5A, STAT6, STAU2, STEAP4, STIM1, STING1, STIP1, STK39, STMN1, STOX1, STT3A, STUB1, STX1A, STX8, SULT1A1, SUMO2, SUMO3, SUN1, SYK, SYN2,
TAC1, TACC3, TACR1, TAF1, TAOK1, TARBP2, TARDBP, TBX1, TBX21, TBX5, TCEA1, TCF23, TCF7L2, TCN2, TERC, TERF1, TERT, TET1, TET2, TF, TFE3, TFEB, TFPI2, TFRC, TG,
TGFB1, TGFBI, TGFBR1, TGFBR2, TGIF1, TGM2, TH, THAP1, THBD, THBS1, THOP1, THPO, TIMP1, TIMP3, TIMP4, TKTL1, TLN1, TLR2, TLR3, TLR4, TLR5, TLR9, TMEFF1, TMEM43, TMPRSS2,
TNC, TNF, TNFAIP3, TNFRSF10A, TNFRSF10B, TNFRSF10C, TNFRSF10D, TNFRSF11B, TNFRSF13B, TNFRSF13C, TNFRSF17, TNFRSF1B, TNFSF10, TNFSF11, TNFSF13, TNFSF13B, TNNC1, TNNI2, TNNI3, TOMM20, TOMM34, TOMM40, TOP1MT, TOP2A, TOR1A,
TP53, TP63, TP73, TPH1, TPH2, TPMT, TPO, TPPP, TRA, TRAF2, TRAF6, TRB, TREX2, TRIM5, TRPA1, TRPC3, TRPM8, TRPV1, TRPV5, TRPV6, TSC1, TSG101, TSHR, TSNAXIP1, TST,
TTPA, TTR, TUBA1A, TUBB1, TXN, TXNIP, TYK2, TYMS, TYR, TYROBP, UBC, UBE2L6, UBE2N, UBE2S, UBE2V2, UBE3A, UBQLN1, UBQLN4, UBR5, UCHL1, UCP1, UCP2, UCP3, UFD1, UGT1A1,
UGT1A6, UGT2B17, UIMC1, UMOD, USP10, USP6, VANGL1, VAPB, VCAM1, VCP, VDR, VEGFA, VEGFB, VEGFC, VHL, VIM, VIPR1, VKORC1L1, VLDLR, VNN1, VPS35, VPS37B, VPS37C, VPS4A, VPS53,
VWF, WASL, WDR36, WFS1, WNK1, WNT16, WNT2, WRN, WT1, XAF1, XBP1, XIAP, XPO1, XPO5, XRCC1, XRCC3, XRN2, YAP1, YBX1, YWHAE, YWHAG, YWHAQ, YWHAZ, YY1, ZBTB17,
ZBTB33, ZEB1, ZFP57, ZFPL1, ZFPM1, ZMPSTE24, ZNF804A, ZXDC
